Organism: Xenopus laevis
Source: Xenbase phenotype annotations

Genes whose perturbation gives this phenotype (4):
- gja8.L (gap junction protein alpha 8 L homeolog): CRISPR PMID:31872467
- gja8.S (gap junction protein alpha 8 S homeolog): CRISPR PMID:31872467
- myod1.L (myogenic differentiation 1 L homeolog): morpholino injection PMID:22954963
- myod1.S (myogenic differentiation 1 S homeolog): morpholino injection PMID:22954963

Phenotype: abnormally localised nucleus
An abnormally localised nucleus.
Identifier: XPO:0127476
Synonyms: abnormal position of nucleus
